Organism: Macaca mulatta
Source: Gene Ontology annotations
Aspect: molecular function
Evidence codes: IBA biological aspect of ancestor; IEA electronic annotation

Genes annotated directly: enables, IEA (15):
ACE, CPB2, PRCP, VASH1, VASH2, CPXM2, FOLH1, MME, CPXM1, AEBP1, ACE2, MATCAP1, ZC3H13, PREP, NAALAD2

Genes annotated directly: enables, IEA; IBA (8):
AGBL3, BEND5, AGBL5, AGBL2, CPA1, CPA6, CPA3, AGTPBP1

Genes annotated directly: enables, IBA; IEA (11):
AGBL1, CPA2, CPA4, CPA5, CPB1, CPD, CPE, CPM, CPN1, CPO, CPZ

Shown not to apply (2):
- AEBP1 : enables, IBA
- CPXM2 : enables, IBA

GO term: metallocarboxypeptidase activity
Catalysis of the hydrolysis of a single C-terminal amino acid residue from a polypeptide chain by a mechanism in which water acts as a nucleophile, one or two metal ions hold the water molecule in place, and charged amino acid side chains are ligands for the metal ions.
Identifier: GO:0004181
Parent terms: is a carboxypeptidase activity; is a metalloexopeptidase activity
Child terms with annotated genes: tubulin-tyrosine carboxypeptidase activity (1)
